clonorchiasis
Homo sapiens, Harmonizome dataset DISEASES Text-mining Gene-Disease Association Evidence Scores

A parasitic helminthiasis infectious disease that involves parasitic infection of the bile ducts of the liver by Clonorchis sinensis. The symptoms include abdominal pain, nausea, diarrhea, and eosinophilia. In long-standing infections, cholangitis, cholelithiasis, pancreatitis, and cholangiocarcinoma can develop. (Human Disease Ontology, DOID_13767)

Set type: disease
Association: gene-disease associations from automated text-mining of biomedical literature
Measurement: association by text-mining

Genes (53):
EPGN CTSF CTSL CDCA3 ECI2 EIF3I RRAGB PLEK2 TSPAN2 EHHADH TES FBP1 WDHD1 FZD6 WNT7B MYL12A LGMN PARVA METAP2 DLD AK1 YWHAE GSN MAPKAPK2 ARPP21
CTSB AGA GCDH CD79A LAP3 CTSS RIPK1 PHB1 TPM3 PPIA MCM7 CD1C GOT2 PGK1 MB HPGDS RELA GRB2 SERPINB1 CDX2 PDGFRB NELFCD HK1 MUC2 TGFB2
TGFBR2 ALB PLG
